ZNF219 (zinc finger protein 219)
Homo sapiens, ChEA3 tissue library, skin

Content: genes co-expressed with the factor in samples of this tissue

Co-expressed genes (300):
RNF126, SLC25A39, TRAF7, B4GALT2, RHOD, CSNK1G2, PPDPF, NSMF, DGKZ, C19orf33, SLC33A2, ATG4D, PPP1R14B, ZNF205, TMUB1, PRELID1, BBLN, SLC2A4RG, YDJC, RPS6KB2, GTPBP6, R3HDM4, HOMER3, RNF167, DCAF15,
TSPAN17, PEX10, ZNF787, HSF1, IZUMO4, SLC25A6, RTN4R, CTB-60B18.23, MZT2B, WIZ, MVD, CTDNEP1, PUSL1, FKBP8, NUBP2, PRR7, PTGES2, MRPL12, RPS6KA4, TMEM238, TMEM129, MLST8, SGTA, MAPKAPK3, ADISSP,
ZNF837, RASSF7, RELL2, EPHB4, UBALD1, ZNF524, SF3A2, SLC38A5, TGM4, ADAT3, MVK, STK11, GUK1, ZBTB45, SREBF2, ZMYND19, DHRS13, STARD3, ISOC2, TUSC2, ARRDC1, STK16, BAX, EPN1, ELMO3,
RPS2P5, MZT2A, ZNF358, USF2, NELFB, TSSK6, STRN4, EI24, ECSIT, PRKCZ, REXO1, EPS8L2, KCTD17, CBLC, TMEM141, BTBD2, MDFI, TRABD, OPLAH, BAK1, TMEM259, NFKBIL1, MRPS34, CPA2, TTLL12,
SUMO3, ZNHIT2, CLMB, TMEM250, MID1IP1, MAF1, GNA15, RALY, ATP5F1D, IRX4, ESRRA, MANBAL, AC012314.1, AC012314.2, AC012314.3, AC012314.4, AC012314.5, AC012314.6, ARF5, NPM3, KLF16, CNKSR1, SCRIB, GNB2, ZNF598,
TNFRSF6B, SCAND1, SLC75A1, SYCE1L, SYT8, FASTK, FPGS, EIF3F, ERF, MIB2, HRAS, KDF1, DOHH, STUB1, ZNF777, LSR, SENP3, RPL27A, MRPL4, UBE2J2, AHCY, PWWP2B, FAM174C, RPS28P7, CDC34,
BAD, MAP2K2, ATXN7L3, WDR18, NT5C, ALDH4A1, DUS3L, ZNF865, MTA1, APH1A, CARHSP1, RABL6, SCAP, SLC66A2, ZDHHC1, SDHAF1, PGLS, SSNA1, MADCAM1, EMC6, PRRG2, NADK, TLE5, FBXL19, TMEM102,
SERPINF2, CCDC124, SSH3, EMD, KATNB1, TCF3, ATP13A2, COPE, NLE1, RBM15B, PACSIN3, FBXO2, GREP1, SLC25A23, ZNF653, RP11-211N8.3, GFER, LARGE2, IRAK1, FDXR, INO80E, CES2, DHCR7, AKT1S1, ADRM1,
CPTP, RPS16, WASH7P, CDK16, TSSC4, METRN, TNFSF9, CDIP1, RP11-80H5.5, AC016700.6, MED24, RHOT2, ARL6IP4, RAB5IF, TMEM52, TBL3, LLGL1, MED25, TMEM198, TSR3, EIF3G, ABHD16B, PTPA, PRMT1, FBXL6,
NOP53, GJB3, UBTD1, FAU, FAAP100, LSM4, PKP3, HOXC13, TRAF4, RPS21, PRSS21, DDR1, NICOL1, ZNF296, PARD6A, TRIR, PLCD3, MTA2, PHLDA3, MARK4, ATAD3A, HDHD5, RPL28, TENT5B, SACK1H,
SERINC2, FBXW5, GIPC1, LSM7, SH3BP1, GSK3A, PIK3R2, XAB2, NUDT8, EVI5L, SLC39A1, LSS, GPX1, BCL2L1, MINK1, MTFP1, TNIP2, RPS12, ARHGEF16, RPL29, SLC35A4, PHF5A, TOLLIP, CCNB1IP1, TSEN54,
DVL1, PPP1R16A, NAPRT, DDRGK1, CEP170B, TRIP6, VPS37C, NDUFAF8, CCNQ, CARM1, RBCK1, SMARCB1, SDF2L1, METTL27, SLC25A1, RP11-408P14.1, PDLIM4, AGAP3, ENTR1, URM1, ECI1, VARS1, TAX1BP3, CAPN1, INO80B-WBP1
